Gene set: abnormal gaba-mediated receptor currents
Species: Mus musculus (genes given as human orthologs)
Database: Harmonizome dataset MPO Gene-Phenotype Associations
Description: change in the measured amplitude, current density or duration of response to stimulation of GABA receptors (Mammalian Phenotype Ontology, MP_0004008)
Link: http://www.informatics.jax.org/searches/Phat.cgi?id=MP:0004008
Set type: phenotype
Association: gene-phenotype associations from phenotyping studies of knockout mice
Measurement: association by various assays depending on phenotype

Genes (15):
GRID2, GABRA2, GABRB2, GABRA1, GABRG2, CA7, SCN1A, SLC6A1, STX1B, GABRA3, GABRB3, GABRA4, VPS54, CHRNA7, GABRA5
